Gene set: EWSR1 human
Species: Homo sapiens
Database: Enrichr library TRRUST Transcription Factors 2019
Set type: curated targets of a transcription factor
Resource: https://www.grnpedia.org/trrust/

Genes (9):
ATF1, CCK, EGR2, MITF, NR0B1, PHLDA1, POU4F1, TERT, TGFBR2
